Relations of Homo sapiens C1orf116 in MSigDB transcription factor motif sets, through Pathway Commons

C1orf116 has its expression controlled by ATF3; CEBPA; ESRRA; FOXC1; HMGA1; HNF1A; HNF4A; HOXA4; HSF1; MAZ; NR2F2; PITX2; PPARA; PPARG; REPIN1; TEF; TFAP4; ZBTB18; ZEB1; ZHX2.